# L-xylulose reductase (NADPH) activity

Organism: Rattus norvegicus
Source: Gene Ontology annotations
Aspect: molecular function
Evidence codes: IBA biological aspect of ancestor; IDA direct assay; IEA electronic annotation; ISO sequence orthology

Catalysis of the reaction: NADP+ + xylitol = L-xylulose + H+ + NADPH.

Genes annotated directly (2):
- Cbr2l1 (carbonyl reductase 2 like 1): enables, IBA
- Dcxr (dicarbonyl and L-xylulose reductase): enables, IDA PMID:11882650; IEA; IBA; ISO

Identifier: GO:0050038
Parent terms: is a oxidoreductase activity, acting on the CH-OH group of donors, NAD or NADP as acceptor
